Organism: Homo sapiens
Source: Harmonizome dataset HMDB Metabolites of Enzymes
Set type: metabolite
Association: protein-metabolite associations by manual literature curation
Measurement: association by literature curation

Genes (34):
APOA1, APOA4, APOA5, APOB, APOC3, APOE, CD36, CEL, CES1, CETP, CPT1A, CPT1B, CPT2, DGAT1, DGAT2, LIPA, LIPC, LIPE, LIPF, LIPG, LPL, MGLL, MOGAT1, MOGAT2, MOGAT3,
MTTP, P4HB, PLB1, PNLIP, PNLIPRP1, PNLIPRP2, PNPLA3, PNPLA4, SLC27A1

Gene set: TG(18:3(9Z,12Z,15Z)/22:2(13Z,16Z)/20:5(5Z,8Z,11Z,14Z,17Z))
Link: http://www.hmdb.ca/metabolites/HMDB55291
